Cell type: Fibroblast, Undefined, Undefined
Species: Homo sapiens
Database: CellMarker 2.0
Cell Ontology: CL:0000057
Papers: Crosstalk between cancer-associated fibroblasts and immune cells in the tumor microenvironment: new findings and future perspectives. Molecular cancer 2021 (PMID 34635121)
Tissue: Undefined
Condition: Undefined

Marker genes (6):
- α-SMA: review (PMID 34635121)
- FAP (fibroblast activation protein alpha): review (PMID 34635121)
- ITGB1 (integrin subunit beta 1): reported as CD29; review (PMID 34635121)
- PDGFRβ: review (PMID 34635121)
- CAV1 (caveolin 1): review (PMID 34635121)
- S100A4 (S100 calcium binding protein A4): reported as FSP1; review (PMID 34635121)
